SLC9A5 (Homo sapiens): relations recorded in curated interaction databases

SLC9A5 interacts with ACTA2 (BioGRID) [PMID 33961781]; ARRB1 (BIND/BioGRID/HPRD) [PMID 15699339]; ARRB2 (BIND/BioGRID/HPRD) [PMID 15699339]; AXL (BioGRID) [PMID 33961781]; CDKN1A (BioGRID) [PMID 33961781]; CHP1 (BioGRID/HPRD) [PMID 12576672, 33961781]; CHP2 (BioGRID) [PMID 12576672]; DIRAS1 (BioGRID) [PMID 33961781]; ECM1 (BioGRID) [PMID 33961781]; ELAVL1 (BioGRID) [PMID 19322201]; FGA (BioGRID) [PMID 33961781]; FGB (BioGRID) [PMID 33961781]; FGG (BioGRID) [PMID 33961781]; HBB (BioGRID) [PMID 33961781]; HSPA8 (BioGRID) [PMID 33961781]; ITGB1 (BioGRID) [PMID 16920332]; PRKAA1 (BioGRID) [PMID 33961781]; PRKAB1 (BioGRID) [PMID 33961781]; PRKAB2 (BioGRID) [PMID 33961781]; RACK1 (BioGRID) [PMID 16920332]; RAP1GDS1 (BioGRID) [PMID 33961781]; RBM25 (BioGRID) [PMID 33961781].